Ketosis
Homo sapiens, Harmonizome dataset DisGeNET Gene-Disease Associations

Presence of elevated levels of ketone bodies in the body. (Human Phenotype Ontology, HP_0001946)

Link: https://www.disgenet.org/browser/0/1/0/C0022638
Set type: disease
Association: gene-disease associations curated from genetic association studies
Measurement: genetic association by data aggregation from genome-wide association and other genetic association studies

Genes (117):
- MAPK3 (mitogen-activated protein kinase 3)
- TMED2 (transmembrane p24 trafficking protein 2)
- SLC30A8 (solute carrier family 30 member 8)
- GCG (glucagon)
- MCTS1 (MCTS1 re-initiation and release factor)
- ABCC8 (ATP binding cassette subfamily C member 8)
- GLP1R (glucagon like peptide 1 receptor)
- CYP7A1 (cytochrome P450 family 7 subfamily A member 1)
- MARK1 (microtubule affinity regulating kinase 1)
- PIK3CB (phosphatidylinositol-4,5-bisphosphate 3-kinase catalytic subunit beta)
- MCAT (malonyl-CoA-acyl carrier protein transacylase)
- CHPT1 (choline phosphotransferase 1)
- HIF1A (hypoxia inducible factor 1 subunit alpha)
- CA5A (carbonic anhydrase 5A)
- POLG2 (DNA polymerase gamma 2, accessory subunit)
- MMAB (metabolism of cobalamin associated B)
- TNFRSF11B (TNF receptor superfamily member 11b)
- CPT1A (carnitine palmitoyltransferase 1A)
- BGLAP (bone gamma-carboxyglutamate protein)
- ALDH2 (aldehyde dehydrogenase 2 family member)
- ATG14 (autophagy related 14)
- HLA-DRB1 (major histocompatibility complex, class II, DR beta 1)
- LPL (lipoprotein lipase)
- TWNK (twinkle mtDNA helicase)
- SLC16A1 (solute carrier family 16 member 1)
- POMC (proopiomelanocortin)
- BCKDHB (branched chain keto acid dehydrogenase E1 subunit beta)
- RGS6 (regulator of G protein signaling 6)
- CD9 (CD9 molecule)
- SLC25A4 (solute carrier family 25 member 4)
- AKT2 (AKT serine/threonine kinase 2)
- BCKDHA (branched chain keto acid dehydrogenase E1 subunit alpha)
- GCK (glucokinase)
- NHS (NHS actin remodeling regulator)
- LEP (leptin)
- BMP4 (bone morphogenetic protein 4)
- NRSN1 (neurensin 1)
- GHSR (growth hormone secretagogue receptor)
- MCCC2 (methylcrotonyl-CoA carboxylase subunit 2)
- ACAT1 (acetyl-CoA acetyltransferase 1)
- DBT (dihydrolipoamide branched chain transacylase E2)
- CDR2 (cerebellar degeneration related protein 2)
- CCK (cholecystokinin)
- IL1B (interleukin 1 beta)
- GK (glycerol kinase)
- RBM45 (RNA binding motif protein 45)
- IFNG (interferon gamma)
- ACP1 (acid phosphatase 1)
- PDX1 (pancreatic and duodenal homeobox 1)
- IDE (insulin degrading enzyme)
- IVD (isovaleryl-CoA dehydrogenase)
- ACAA2 (acetyl-CoA acyltransferase 2)
- CD163 (CD163 molecule)
- MLYCD (malonyl-CoA decarboxylase)
- ACADM (acyl-CoA dehydrogenase medium chain)
- AKT1 (AKT serine/threonine kinase 1)
- ACAA1 (acetyl-CoA acyltransferase 1)
- CPT2 (carnitine palmitoyltransferase 2)
- SOAT1 (sterol O-acyltransferase 1)
- ITPR3 (inositol 1,4,5-trisphosphate receptor type 3)
- INSR (insulin receptor)
- PIK3CG (phosphatidylinositol-4,5-bisphosphate 3-kinase catalytic subunit gamma)
- INS (insulin)
- HLCS (holocarboxylase synthetase)
- DMD (dystrophin)
- UBL4A (ubiquitin like 4A)
- ACSF3 (acyl-CoA synthetase family member 3)
- APOE (apolipoprotein E)
- SLC2A2 (solute carrier family 2 member 2)
- GYS2 (glycogen synthase 2)
- PTPN22 (protein tyrosine phosphatase non-receptor type 22)
- IL6 (interleukin 6)
- HNF4A (hepatocyte nuclear factor 4 alpha)
- PTEN (phosphatase and tensin homolog)
- PHKG2 (phosphorylase kinase catalytic subunit gamma 2)
- PHKA2 (phosphorylase kinase regulatory subunit alpha 2)
- HADHB (hydroxyacyl-CoA dehydrogenase trifunctional multienzyme complex subunit beta)
- KCNJ11 (potassium inwardly rectifying channel subfamily J member 11)
- GAD2 (glutamate decarboxylase 2)
- PAX4 (paired box 4)
- APOBR (apolipoprotein B receptor)
- ORM1 (orosomucoid 1)
- EIF2AK3 (eukaryotic translation initiation factor 2 alpha kinase 3)
- CORT (cortistatin)
- PIK3CA (phosphatidylinositol-4,5-bisphosphate 3-kinase catalytic subunit alpha)
- PTK2B (protein tyrosine kinase 2 beta)
- CD46 (CD46 molecule)
- RRM2B (ribonucleotide reductase regulatory TP53 inducible subunit M2B)
- GAD1 (glutamate decarboxylase 1)
- G6PD (glucose-6-phosphate dehydrogenase)
- TPPP (tubulin polymerization promoting protein)
- HNF1A (HNF1 homeobox A)
- OXCT1 (3-oxoacid CoA-transferase 1)
- PAX6 (paired box 6)
- CYP2E1 (cytochrome P450 family 2 subfamily E member 1)
- FBP1 (fructose-bisphosphatase 1)
- PIK3CD (phosphatidylinositol-4,5-bisphosphate 3-kinase catalytic subunit delta)
- EHMT1 (euchromatic histone lysine methyltransferase 1)
- AHSG (alpha 2-HS glycoprotein)
- MMAA (metabolism of cobalamin associated A)
- ATP5F1D (ATP synthase F1 subunit delta)
- SLC5A2 (solute carrier family 5 member 2)
- PPARD (peroxisome proliferator activated receptor delta)
- DPP4 (dipeptidyl peptidase 4)
- ZGLP1 (zinc finger GATA like protein 1)
- CHP1 (calcineurin like EF-hand protein 1)
- SREBF1 (sterol regulatory element binding transcription factor 1)
- CMA1 (chymase 1)
- CYC1 (cytochrome c1)
- ZFP57 (ZFP57 zinc finger protein)
- FGF21 (fibroblast growth factor 21)
- SLC30A10 (solute carrier family 30 member 10)
- SOCS4 (suppressor of cytokine signaling 4)
- POLG (DNA polymerase gamma, catalytic subunit)
- TNF (tumor necrosis factor)
- GCLC (glutamate-cysteine ligase catalytic subunit)
- ADH1B (alcohol dehydrogenase 1B (class I), beta polypeptide)
